PFOCR Pathways 2023
Organism: Homo sapiens
Source: Enrichr
Each entry lists genes read from a pathway figure of a published paper.

SMAD3, SMAD2, SMAD4, PDE4D, AHR (PMC6670035 F6)
TRADD, TRAF1, FADD, TRAF2, MLKL (PMC7830727 F2)
TEF, ILK, CTNNB1, LRP6, LRP5, HIF1A, NLK, RAPGEF5 (PMC7937672 F1)
IRF1, CHKA, CDK2, ATM, CDK1, BRCA2, ATR (PMC7670868 F1)
TGFB1, SMAD3, SMAD2, SMAD5, SMAD1, LRG1 (PMC7488177 F2)
NRAS, RET, PAX8, PIK3CA, MAK, PTEN, BRAF (PMC7247360 F1)
PFKFB3, ACLY, RET, PFKL, ASL, ACO2, F2, HIF1A (PMC7786975 F1)
MMP13, CDH2, STAT3, CDH1, MMP3, TWIST1, JAK1 (PMC7666735 F8)
PFKL, G6PD, GSR, G6PDX, GAPDH-PS15, PHGDH, PGD, GAPDH (PMC7585656 F1)
IRAK1, PELI2, BAX, CDK1, MBP (PMC7395429 F7)
ATG3, RHEB, ATG16L1, ATG10, ATG7, ATG5, ATG12 (PMC7697636 F1)
MDC1, MRE11, RAD18, ATM, BRCA1, RAD50 (PMC5599913 F1)
BMPR2, SMAD5, SMAD4, SMAD1, GDF5, GDF6, BMPR1B (PMC3812980 F6)
ZEB1, EPCAM, S1PR2, BCL2, CYP7A1 (PMC5605425 F1)
LATS2, LATS1, TAFAZZIN, AURKA, MMUT, MKI67, BUB1 (PMC8113373 F4)
SOX2, AXL, ALDH1A1, MMP2, MITF, NANOG, MMP9, KLF4 (PMC8070386 F2)
CXCL12, ARG1, CXCR4, TIMP1, MMP9, TLR4, S100A8 (PMC6374299 F2)
IL10, MMP2, AHR, MMP9, AREG (PMC7814595 F2)
IRS1, AKT1, BCL2, AKT2, MTOR, FOXO1 (PMC7864817 F1)
GNA11, GNAQ, PTEN, BRAF, PDK1 (PMC6046302 F1)
GSK3B, PINK1, DAD1, BIRC5, PTEN (PMC2684550 F2)
LATS2, LATS1, TAFAZZIN, MST1, SAV1 (PMC8039192 F2)
HRK, JUN, DUSP1, BAD, MAK, BAX, BMF, DUSP16 (PMC6718311 F1)
PFKFB3, BECN1, ATG3, ATG16L1, PIK3R4, ULK1, PIK3C3, ATG7 (PMC7926708 F8)
IL17RA, RALB, RAB9A, TRAF6, MAK, IL17RC, ARF6 (PMC7872968 F6)
SOCS3, MMP1, STAT3, TIMP1, MMP1A, JAK2 (PMC7432057 F3)
TLR2, CXCL12, CCL12, STAT1, CCL5, CCL2, CXCL1 (PMC7281185 F1)
HDAC1, E2F1, MYC, BCL2, ATM, CDC25A, BMI1 (PMC7018995 F3)
TLR2, BMP4, BMP2, GNA13, IL36G, TICAM1, OLR1 (PMC7922891 F6)
STAT1, STAT2, IRF9, ISG15, TYK2, IFNAR1, JAK1, IFNAR2 (PMC7565347 F4)
TET3, TET2, SIRT6, OGT, TET1 (PMC7438746 F3)
SIAH1, JUN, MGMT, FAS, BAX, ATM, HIPK2, ATR (PMC6966492 F1)
ZAP70, PTPRD, STAT3, MTOR, LAT (PMC7576031 F3)
HSD3B7, CYP27A1, AKR1D1, AKR1C4, AKR1C6, CYP7B1, CYP3A4, CYP8B1 (PMC7081179 F1)
CASP8, CASP9, BAX, CASP3, BID (PMC6933576 F11)
TLR2, MYD88, NLRP3, FYN, CD36, TLR4 (PMC7866084 F1)
TRA, ATM, CDC25A, FADD, ATR, CDC25C (PMC7275233 F2)
TBK1, MAPKAPK5, IRF3, AKT1, CGAS (PMC7069516 F14)
MESP2, HES7, WNT3A, TBX6, CLOCK (PMC5302999 F2)
FAS, TRADD, FADD, TNF, TRAF2 (PMC7246929 F1)
